# ceric oxide nanoparticle response pathway

Organism: Rattus norvegicus
Source: Rat Genome Database Pathway Ontology annotations
Evidence codes: ISO sequence orthology

A pathway triggered by exposure to cerium oxide nanoparticles, also known as nanoceria. Like other nanoparticles, nanoceria has a broad range of applications. A peculiar feature is the anti-oxidant property; by catalytically reacting with superoxide and hydrogen peroxide, it mimics the activities of superoxide dismutase and catalase enzymes. In addition, beneficial effects on cell differentiation and dopamine production have been shown. However, toxic effects have also been demonstrated.

Genes annotated directly (2):
- Fgf2 (fibroblast growth factor 2): ISO PMID:23478040
- Fgfr1 (Fibroblast growth factor receptor 1): ISO PMID:23478040

Identifier: PW:0001439
Synonyms: cerium oxide nanoparticle response pathway
Parent terms: is a nanomaterial response pathway
